reticulophagy
Candida dubliniensis CD36, Gene Ontology annotations

The selective autohagy process in which parts of the endoplasmic reticulum are loaded into autophagosomes, delivered to the vacuole, and degraded in response to changing cellular conditions.

Identifier: GO:0061709
Synonyms: autophagy of the endoplasmic reticulum; autophagy of the ER; endoplasmic reticulum autophagy; ER autophagy; ER-phagy
Parent terms: is a macroautophagy
Aspect: biological process
Evidence codes: IEA electronic annotation

Genes annotated directly (2):
- CD36_02050 (uncharacterized protein): acts upstream of or within, IEA
- SNX4 (Snx4p): acts upstream of or within, IEA
